Organism: Homo sapiens
Source: miEAA, GO Annotations indirect mature

microRNAs (145):
hsa-miR-1-3p, hsa-miR-100-5p, hsa-miR-1183, hsa-miR-1208, hsa-miR-1256, hsa-miR-1269a, hsa-miR-1269b, hsa-miR-1272, hsa-miR-1288-3p, hsa-miR-1323, hsa-miR-1343-5p, hsa-miR-149-3p, hsa-miR-155-5p, hsa-miR-1911-5p, hsa-miR-192-5p, hsa-miR-193a-3p, hsa-miR-193b-3p, hsa-miR-200b-3p, hsa-miR-200c-3p, hsa-miR-204-5p, hsa-miR-208a-5p, hsa-miR-208b-5p, hsa-miR-210-3p, hsa-miR-211-5p, hsa-miR-2113,
hsa-miR-218-5p, hsa-miR-223-3p, hsa-miR-224-5p, hsa-miR-2355-3p, hsa-miR-2682-3p, hsa-miR-26b-5p, hsa-miR-29a-3p, hsa-miR-29b-3p, hsa-miR-29c-3p, hsa-miR-3065-3p, hsa-miR-30a-5p, hsa-miR-30b-5p, hsa-miR-30c-5p, hsa-miR-30d-5p, hsa-miR-30e-5p, hsa-miR-3123, hsa-miR-3150a-3p, hsa-miR-3151-5p, hsa-miR-3152-5p, hsa-miR-3175, hsa-miR-3185, hsa-miR-3187-3p, hsa-miR-3190-5p, hsa-miR-32-5p, hsa-miR-329-5p,
hsa-miR-3662, hsa-miR-374c-5p, hsa-miR-377-3p, hsa-miR-3919, hsa-miR-3925-5p, hsa-miR-4263, hsa-miR-4265, hsa-miR-4267, hsa-miR-429, hsa-miR-4296, hsa-miR-4322, hsa-miR-4446-5p, hsa-miR-4447, hsa-miR-4464, hsa-miR-4472, hsa-miR-4480, hsa-miR-4515, hsa-miR-4519, hsa-miR-4529-3p, hsa-miR-4529-5p, hsa-miR-455-3p, hsa-miR-4646-3p, hsa-miR-4662a-5p, hsa-miR-4668-5p, hsa-miR-4694-3p,
hsa-miR-4698, hsa-miR-4724-5p, hsa-miR-4728-5p, hsa-miR-4732-5p, hsa-miR-4740-5p, hsa-miR-4748, hsa-miR-4755-5p, hsa-miR-4756-3p, hsa-miR-4762-5p, hsa-miR-4789-5p, hsa-miR-4799-5p, hsa-miR-491-5p, hsa-miR-497-3p, hsa-miR-4999-3p, hsa-miR-5006-3p, hsa-miR-5007-3p, hsa-miR-5009-5p, hsa-miR-5010-3p, hsa-miR-5190, hsa-miR-539-5p, hsa-miR-548aa, hsa-miR-548ap-3p, hsa-miR-548c-3p, hsa-miR-548m, hsa-miR-548o-3p,
hsa-miR-548t-3p, hsa-miR-551b-5p, hsa-miR-5586-5p, hsa-miR-561-3p, hsa-miR-5680, hsa-miR-576-5p, hsa-miR-591, hsa-miR-595, hsa-miR-6081, hsa-miR-615-3p, hsa-miR-623, hsa-miR-624-5p, hsa-miR-634, hsa-miR-6505-5p, hsa-miR-6513-3p, hsa-miR-653-3p, hsa-miR-655-3p, hsa-miR-6731-5p, hsa-miR-6742-5p, hsa-miR-6759-5p, hsa-miR-6763-5p, hsa-miR-6781-3p, hsa-miR-6785-5p, hsa-miR-6796-5p, hsa-miR-6825-5p,
hsa-miR-6832-3p, hsa-miR-6832-5p, hsa-miR-6836-3p, hsa-miR-6847-3p, hsa-miR-6856-5p, hsa-miR-6883-5p, hsa-miR-7153-3p, hsa-miR-7156-3p, hsa-miR-744-5p, hsa-miR-7844-5p, hsa-miR-7850-5p, hsa-miR-8058, hsa-miR-8084, hsa-miR-8085, hsa-miR-8485, hsa-miR-92a-1-5p, hsa-miR-92a-3p, hsa-miR-92b-3p, hsa-miR-93-3p, hsa-miR-939-5p

microRNA set: cerebral cortex neuron differentiation (GO:0021895)
